Organism: Pseudomonas aeruginosa PAO1
Source: Gene Ontology annotations
Aspect: molecular function
Evidence codes: IEA electronic annotation

Genes annotated directly (1):
- aspP (adenosine diphosphate sugar pyrophosphatase): enables, IEA

GO term: ADP-ribose diphosphatase activity
Catalysis of the reaction: ADP-ribose + H2O = AMP + D-ribose 5-phosphate.
Identifier: GO:0047631
Synonyms: adenosine diphosphoribose pyrophosphatase activity; ADPR-PPase activity
Parent terms: is a pyrophosphatase activity
